acne
Homo sapiens, Harmonizome dataset GWASdb SNP-Disease Associations

A chronic disorder of the pilosebaceous apparatus associated with an increase in sebum secretion. It is characterized by open comedones (blackheads), closed comedones (whiteheads), and pustular nodules. The cause is unknown, but heredity and age are predisposing factors. (Experimental Factor Ontology, EFO_0003894)

Link: http://jjwanglab.org/gwasdb/gwasdb2/gwasdb2/go_trait/DOID:6543
Set type: disease
Association: gene-disease associations by manual GWAS curation
Measurement: genetic association by data aggregation from genome-wide association and other genetic association studies

Genes (7):
- WWOX (WW domain containing oxidoreductase)
- PPP3CA (protein phosphatase 3 catalytic subunit alpha)
- PHF12 (PHD finger protein 12)
- THRB (thyroid hormone receptor beta)
- CGNL1 (cingulin like 1)
- LOC646890
- COL28A1 (collagen type XXVIII alpha 1 chain)
